regulation of signal transduction by p53 class mediator (GO:1901796)
Homo sapiens, miEAA, GO Annotations indirect mature

microRNAs (872):
hsa-miR-6794-5p, hsa-miR-6165, hsa-miR-326, hsa-miR-625-5p, hsa-miR-3666, hsa-miR-6764-5p, hsa-miR-627-3p, hsa-miR-2467-3p, hsa-miR-548z, hsa-miR-548az-5p, hsa-miR-19b-3p, hsa-miR-504-3p, hsa-miR-30c-2-3p, hsa-miR-7162-3p, hsa-miR-4311, hsa-miR-6818-3p, hsa-miR-3689e, hsa-miR-5089-5p, hsa-miR-8061, hsa-miR-559, hsa-miR-4522, hsa-miR-4486, hsa-miR-548j-5p, hsa-miR-374a-3p, hsa-miR-4287,
hsa-miR-4421, hsa-miR-2681-5p, hsa-miR-383-5p, hsa-miR-526b-3p, hsa-miR-4777-5p, hsa-miR-4768-3p, hsa-miR-5693, hsa-miR-548e-3p, hsa-miR-548a-3p, hsa-let-7i-5p, hsa-miR-6873-3p, hsa-miR-28-5p, hsa-miR-539-5p, hsa-miR-328-3p, hsa-miR-205-5p, hsa-miR-5691, hsa-miR-548as-5p, hsa-miR-7843-5p, hsa-miR-3160-3p, hsa-miR-6759-3p, hsa-miR-3202, hsa-miR-513b-5p, hsa-miR-3121-3p, hsa-miR-30a-5p, hsa-miR-1252-5p,
hsa-miR-572, hsa-miR-653-3p, hsa-miR-6867-3p, hsa-miR-302f, hsa-miR-429, hsa-miR-215-3p, hsa-miR-1226-3p, hsa-miR-6870-5p, hsa-miR-1255a, hsa-miR-197-3p, hsa-miR-194-5p, hsa-miR-488-5p, hsa-miR-660-3p, hsa-miR-144-3p, hsa-miR-574-3p, hsa-miR-3619-5p, hsa-miR-4667-5p, hsa-miR-548aq-5p, hsa-miR-2355-5p, hsa-miR-573, hsa-miR-371b-5p, hsa-miR-4524a-5p, hsa-miR-8068, hsa-miR-329-3p, hsa-miR-4746-3p,
hsa-miR-4668-5p, hsa-miR-5692a, hsa-miR-510-5p, hsa-miR-195-3p, hsa-miR-1238-5p, hsa-miR-6832-5p, hsa-miR-4764-5p, hsa-miR-3942-3p, hsa-miR-6879-5p, hsa-miR-4732-3p, hsa-miR-3652, hsa-miR-519b-3p, hsa-miR-497-5p, hsa-miR-5010-5p, hsa-miR-4685-3p, hsa-miR-6864-5p, hsa-miR-6739-5p, hsa-miR-196b-5p, hsa-miR-1914-5p, hsa-miR-450a-1-3p, hsa-miR-6513-5p, hsa-miR-4786-5p, hsa-miR-580-5p, hsa-miR-520a-5p, hsa-miR-3134,
hsa-miR-6885-3p, hsa-miR-4758-5p, hsa-miR-3689a-3p, hsa-miR-7160-5p, hsa-miR-6499-3p, hsa-miR-525-5p, hsa-miR-548x-5p, hsa-miR-6501-3p, hsa-miR-6872-3p, hsa-miR-421, hsa-miR-548d-3p, hsa-miR-1277-5p, hsa-miR-106b-5p, hsa-miR-6834-5p, hsa-miR-6885-5p, hsa-miR-4783-3p, hsa-miR-6893-5p, hsa-miR-3136-5p, hsa-miR-4326, hsa-miR-596, hsa-miR-4487, hsa-miR-4641, hsa-miR-495-5p, hsa-miR-4774-3p, hsa-miR-4722-3p,
hsa-miR-6720-5p, hsa-miR-3650, hsa-miR-373-3p, hsa-miR-30b-3p, hsa-miR-888-5p, hsa-miR-6809-3p, hsa-miR-128-3p, hsa-miR-5787, hsa-miR-4795-5p, hsa-miR-7109-5p, hsa-miR-4999-3p, hsa-miR-330-5p, hsa-miR-578, hsa-miR-345-3p, hsa-miR-101-3p, hsa-miR-520e-3p, hsa-miR-8052, hsa-miR-10b-5p, hsa-miR-3691-5p, hsa-miR-770-5p, hsa-miR-1255b-5p, hsa-miR-3199, hsa-miR-1304-3p, hsa-miR-5694, hsa-miR-196a-5p,
hsa-miR-6824-5p, hsa-miR-6840-3p, hsa-miR-3609, hsa-miR-302a-5p, hsa-miR-6883-5p, hsa-miR-922, hsa-miR-6089, hsa-miR-4683, hsa-miR-10a-5p, hsa-miR-616-5p, hsa-miR-4525, hsa-miR-377-3p, hsa-miR-4767, hsa-miR-3173-3p, hsa-miR-1207-3p, hsa-miR-181a-5p, hsa-miR-5698, hsa-miR-4302, hsa-miR-646, hsa-miR-3165, hsa-miR-4433b-3p, hsa-miR-4457, hsa-miR-4454, hsa-miR-7849-3p, hsa-miR-4738-5p,
hsa-let-7f-5p, hsa-miR-3910, hsa-miR-4733-3p, hsa-miR-548ah-5p, hsa-miR-6745, hsa-miR-766-3p, hsa-miR-548f-3p, hsa-miR-6733-5p, hsa-miR-4292, hsa-miR-4723-5p, hsa-miR-6126, hsa-miR-1910-3p, hsa-miR-5047, hsa-miR-378i, hsa-miR-1275, hsa-miR-27b-5p, hsa-miR-4632-5p, hsa-miR-195-5p, hsa-miR-6824-3p, hsa-miR-675-5p, hsa-miR-362-3p, hsa-miR-653-5p, hsa-miR-5703, hsa-miR-4735-5p, hsa-miR-223-3p,
hsa-miR-143-3p, hsa-miR-548ay-3p, hsa-miR-4448, hsa-miR-24-3p, hsa-miR-100-5p, hsa-miR-199a-3p, hsa-miR-6787-3p, hsa-miR-5701, hsa-miR-4775, hsa-miR-6883-3p, hsa-miR-519c-5p, hsa-miR-6895-3p, hsa-miR-4687-3p, hsa-miR-7106-5p, hsa-miR-3646, hsa-miR-3924, hsa-miR-9500, hsa-miR-29a-3p, hsa-miR-7113-3p, hsa-miR-98-5p, hsa-miR-3159, hsa-miR-4665-5p, hsa-miR-3913-5p, hsa-miR-4308, hsa-miR-150-3p,
hsa-miR-496, hsa-miR-3167, hsa-miR-1296-3p, hsa-miR-19a-3p, hsa-miR-1322, hsa-miR-125a-3p, hsa-miR-654-3p, hsa-miR-744-5p, hsa-miR-3920, hsa-miR-576-5p, hsa-miR-30d-5p, hsa-miR-4722-5p, hsa-miR-6839-5p, hsa-miR-649, hsa-miR-454-3p, hsa-miR-3662, hsa-miR-4721, hsa-miR-3133, hsa-miR-26b-5p, hsa-miR-378f, hsa-miR-139-3p, hsa-miR-451a, hsa-miR-4534, hsa-miR-4476, hsa-miR-935,
hsa-miR-6074, hsa-miR-489-3p, hsa-miR-4660, hsa-miR-1301-3p, hsa-miR-30a-3p, hsa-miR-3689b-5p, hsa-miR-5706, hsa-miR-665, hsa-miR-548ap-5p, hsa-miR-6791-5p, hsa-miR-760, hsa-miR-4643, hsa-miR-520a-3p, hsa-miR-1253, hsa-miR-383-3p, hsa-miR-34a-5p, hsa-miR-514b-3p, hsa-miR-6500-3p, hsa-miR-5699-3p, hsa-miR-3144-3p, hsa-miR-4782-5p, hsa-miR-302b-5p, hsa-miR-6773-3p, hsa-miR-4452, hsa-miR-3139,
hsa-miR-3689f, hsa-miR-495-3p, hsa-miR-1304-5p, hsa-miR-3941, hsa-miR-6512-3p, hsa-miR-3617-5p, hsa-miR-101-5p, hsa-miR-3689c, hsa-miR-1247-3p, hsa-miR-4508, hsa-miR-6779-5p, hsa-miR-3118, hsa-miR-548aw, hsa-miR-548ae-5p, hsa-miR-548ap-3p, hsa-miR-1290, hsa-miR-4793-3p, hsa-miR-3692-3p, hsa-miR-555, hsa-miR-6507-5p, hsa-miR-423-5p, hsa-miR-6504-3p, hsa-miR-147b-3p, hsa-miR-6783-5p, hsa-miR-520c-3p,
hsa-miR-3929, hsa-miR-5197-5p, hsa-miR-4756-3p, hsa-miR-212-3p, hsa-miR-1206, hsa-miR-372-5p, hsa-miR-224-3p, hsa-miR-625-3p, hsa-miR-648, hsa-miR-6829-5p, hsa-miR-193a-3p, hsa-miR-940, hsa-miR-6829-3p, hsa-miR-6801-3p, hsa-miR-298, hsa-miR-630, hsa-miR-628-5p, hsa-miR-376c-3p, hsa-miR-8087, hsa-miR-4742-3p, hsa-miR-509-3p, hsa-miR-4704-3p, hsa-miR-378h, hsa-miR-6795-5p, hsa-miR-193a-5p,
hsa-miR-3120-5p, hsa-miR-3616-5p, hsa-miR-4680-3p, hsa-miR-7-5p, hsa-miR-3664-5p, hsa-miR-377-5p, hsa-miR-556-3p, hsa-miR-526a-5p, hsa-miR-574-5p, hsa-miR-4731-3p, hsa-miR-411-3p, hsa-miR-130b-5p, hsa-miR-3122, hsa-miR-944, hsa-miR-522-5p, hsa-miR-6791-3p, hsa-miR-5695, hsa-miR-15b-5p, hsa-miR-548ah-3p, hsa-miR-4261, hsa-miR-93-5p, hsa-miR-4466, hsa-miR-22-3p, hsa-miR-520b-3p, hsa-miR-6738-5p,
hsa-miR-423-3p, hsa-miR-365a-3p, hsa-miR-4533, hsa-miR-650, hsa-miR-4757-3p, hsa-miR-4295, hsa-miR-4252, hsa-miR-4523, hsa-miR-548x-3p, hsa-miR-4789-3p, hsa-miR-218-5p, hsa-miR-548bb-3p, hsa-miR-6516-5p, hsa-miR-5011-5p, hsa-miR-3194-3p, hsa-miR-296-3p, hsa-miR-670-5p, hsa-miR-219b-3p, hsa-miR-6083, hsa-miR-6876-5p, hsa-miR-1272, hsa-miR-4694-3p, hsa-miR-2115-5p, hsa-miR-548ac, hsa-miR-877-3p,
hsa-miR-548b-5p, hsa-miR-6506-5p, hsa-miR-7155-3p, hsa-miR-519b-5p, hsa-miR-411-5p, hsa-miR-4447, hsa-miR-548aj-3p, hsa-miR-5582-5p, hsa-miR-502-5p, hsa-miR-422a, hsa-miR-99a-5p, hsa-miR-548y, hsa-miR-7156-3p, hsa-miR-6736-3p, hsa-miR-4745-5p, hsa-miR-141-3p, hsa-miR-3943, hsa-miR-124-3p, hsa-miR-126-3p, hsa-miR-520c-5p, hsa-miR-149-3p, hsa-miR-548o-5p, hsa-miR-184, hsa-miR-4516, hsa-miR-6511a-5p,
hsa-miR-543, hsa-miR-302d-3p, hsa-miR-6869-5p, hsa-miR-103a-3p, hsa-miR-567, hsa-miR-4686, hsa-miR-331-3p, hsa-miR-548g-5p, hsa-miR-323a-3p, hsa-miR-744-3p, hsa-miR-96-5p, hsa-miR-378a-5p, hsa-miR-595, hsa-miR-4639-5p, hsa-miR-18a-5p, hsa-miR-192-5p, hsa-miR-149-5p, hsa-miR-25-5p, hsa-miR-6510-3p, hsa-miR-4293, hsa-miR-8485, hsa-miR-548as-3p, hsa-miR-20b-5p, hsa-miR-188-3p, hsa-miR-3926,
hsa-miR-4695-5p, hsa-miR-558, hsa-miR-186-3p, hsa-miR-519c-3p, hsa-miR-3529-3p, hsa-miR-1306-5p, hsa-miR-4530, hsa-miR-6884-5p, hsa-miR-8055, hsa-miR-548h-5p, hsa-miR-328-5p, hsa-miR-6716-5p, hsa-miR-30c-5p, hsa-miR-134-5p, hsa-miR-4649-3p, hsa-miR-498-5p, hsa-miR-335-5p, hsa-miR-181d-5p, hsa-miR-6838-5p, hsa-miR-485-5p, hsa-miR-6755-5p, hsa-miR-92a-2-5p, hsa-miR-4700-5p, hsa-miR-548q, hsa-miR-4729,
hsa-miR-6768-3p, hsa-miR-374a-5p, hsa-miR-6124, hsa-miR-3065-5p, hsa-miR-6804-5p, hsa-miR-6808-5p, hsa-miR-3200-5p, hsa-miR-29a-5p, hsa-miR-1273h-5p, hsa-miR-548ab, hsa-miR-508-5p, hsa-miR-4735-3p, hsa-miR-548ad-5p, hsa-miR-7854-3p, hsa-miR-581, hsa-miR-6728-3p, hsa-miR-140-5p, hsa-miR-4319, hsa-miR-548aj-5p, hsa-miR-548au-5p, hsa-miR-484, hsa-miR-6778-3p, hsa-miR-647, hsa-miR-520h, hsa-miR-582-5p,
hsa-miR-4472, hsa-miR-7110-3p, hsa-let-7c-5p, hsa-miR-548a-5p, hsa-miR-6746-5p, hsa-miR-17-5p, hsa-miR-4481, hsa-miR-6503-3p, hsa-miR-371a-5p, hsa-miR-3614-5p, hsa-miR-1279, hsa-miR-6732-3p, hsa-miR-548ar-5p, hsa-miR-378d, hsa-miR-3184-5p, hsa-miR-6771-5p, hsa-miR-654-5p, hsa-miR-106a-3p, hsa-miR-1468-3p, hsa-miR-934, hsa-miR-548an, hsa-miR-8082, hsa-miR-27a-3p, hsa-miR-210-3p, hsa-miR-181b-5p,
hsa-miR-4638-3p, hsa-miR-455-3p, hsa-miR-8077, hsa-miR-4700-3p, hsa-miR-302a-3p, hsa-miR-548aa, hsa-miR-3190-5p, hsa-miR-30e-5p, hsa-miR-190a-3p, hsa-miR-5007-3p, hsa-miR-5587-5p, hsa-miR-4484, hsa-miR-634, hsa-miR-494-3p, hsa-miR-6748-3p, hsa-miR-200b-3p, hsa-miR-6867-5p, hsa-miR-4257, hsa-miR-4439, hsa-miR-6857-3p, hsa-miR-3664-3p, hsa-miR-1255b-2-3p, hsa-miR-1178-5p, hsa-miR-145-5p, hsa-miR-548c-5p,
hsa-miR-4725-5p, hsa-miR-4513, hsa-miR-100-3p, hsa-miR-519a-3p, hsa-miR-4772-3p, hsa-miR-346, hsa-miR-4635, hsa-miR-548c-3p, hsa-miR-4531, hsa-miR-211-5p, hsa-miR-1324, hsa-miR-4731-5p, hsa-miR-155-5p, hsa-miR-6887-5p, hsa-miR-518f-5p, hsa-miR-18a-3p, hsa-miR-372-3p, hsa-miR-6814-5p, hsa-miR-6888-5p, hsa-miR-877-5p, hsa-miR-7153-3p, hsa-miR-410-3p, hsa-miR-9-5p, hsa-miR-1226-5p, hsa-miR-4434,
hsa-miR-6079, hsa-miR-4766-5p, hsa-miR-520d-3p, hsa-miR-3152-5p, hsa-miR-216a-3p, hsa-miR-3613-3p, hsa-miR-379-3p, hsa-miR-182-5p, hsa-miR-148a-3p, hsa-miR-7162-5p, hsa-miR-6505-5p, hsa-miR-6818-5p, hsa-miR-3680-5p, hsa-miR-1252-3p, hsa-miR-519a-5p, hsa-miR-183-5p, hsa-miR-21-3p, hsa-miR-3681-3p, hsa-miR-363-3p, hsa-miR-4753-3p, hsa-miR-4446-3p, hsa-miR-4795-3p, hsa-miR-548h-3p, hsa-miR-382-5p, hsa-miR-4465,
hsa-miR-6807-5p, hsa-miR-3919, hsa-miR-548aq-3p, hsa-miR-548at-3p, hsa-miR-548bb-5p, hsa-miR-3978, hsa-miR-500b-3p, hsa-let-7b-5p, hsa-miR-130b-3p, hsa-miR-5006-3p, hsa-miR-3612, hsa-miR-301b-3p, hsa-miR-6752-3p, hsa-miR-503-5p, hsa-miR-4777-3p, hsa-miR-297, hsa-miR-887-5p, hsa-miR-3191-5p, hsa-miR-548av-3p, hsa-miR-193b-3p, hsa-miR-92b-3p, hsa-miR-23b-3p, hsa-miR-2113, hsa-miR-378b, hsa-miR-130a-3p,
hsa-miR-493-5p, hsa-miR-4509, hsa-miR-188-5p, hsa-miR-154-5p, hsa-miR-6856-3p, hsa-miR-4728-5p, hsa-miR-1227-3p, hsa-miR-6779-3p, hsa-miR-129-5p, hsa-miR-6767-3p, hsa-miR-6890-3p, hsa-miR-876-5p, hsa-miR-6735-5p, hsa-miR-4446-5p, hsa-miR-6853-3p, hsa-miR-4272, hsa-miR-378a-3p, hsa-miR-548i, hsa-miR-6764-3p, hsa-miR-3149, hsa-miR-8089, hsa-miR-192-3p, hsa-miR-5589-5p, hsa-miR-5194, hsa-miR-4284,
hsa-miR-4726-3p, hsa-miR-4760-5p, hsa-miR-584-3p, hsa-miR-7846-3p, hsa-miR-7977, hsa-miR-603, hsa-miR-620, hsa-miR-590-3p, hsa-miR-511-3p, hsa-miR-4801, hsa-miR-7152-5p, hsa-miR-3180-5p, hsa-miR-133b, hsa-miR-769-5p, hsa-miR-224-5p, hsa-miR-548ay-5p, hsa-miR-2110, hsa-miR-6810-3p, hsa-miR-629-5p, hsa-miR-5690, hsa-miR-602, hsa-miR-6825-5p, hsa-miR-542-3p, hsa-miR-512-5p, hsa-miR-548ae-3p,
hsa-miR-6734-5p, hsa-miR-541-3p, hsa-miR-186-5p, hsa-miR-16-2-3p, hsa-miR-6134, hsa-miR-302b-3p, hsa-miR-6799-5p, hsa-miR-519d-3p, hsa-miR-8070, hsa-miR-548d-5p, hsa-miR-516a-3p, hsa-miR-125b-2-3p, hsa-miR-1827, hsa-miR-382-3p, hsa-miR-340-5p, hsa-miR-466, hsa-miR-4684-5p, hsa-miR-3689a-5p, hsa-miR-106a-5p, hsa-miR-5590-3p, hsa-miR-3616-3p, hsa-miR-8076, hsa-miR-3691-3p, hsa-miR-4428, hsa-miR-548am-5p,
hsa-miR-570-3p, hsa-miR-4672, hsa-miR-6769a-3p, hsa-miR-122b-3p, hsa-miR-4717-3p, hsa-miR-6817-3p, hsa-miR-409-3p, hsa-miR-518d-5p, hsa-miR-548s, hsa-miR-615-3p, hsa-miR-3166, hsa-miR-5697, hsa-miR-548az-3p, hsa-miR-6891-5p, hsa-miR-548ar-3p, hsa-miR-514a-3p, hsa-miR-5584-5p, hsa-miR-513b-3p, hsa-miR-6780a-5p, hsa-miR-3188, hsa-miR-604, hsa-miR-518e-5p, hsa-miR-133a-3p, hsa-miR-301a-3p, hsa-miR-4689,
hsa-miR-20a-5p, hsa-miR-4699-3p, hsa-miR-6835-5p, hsa-miR-7151-3p, hsa-miR-3160-5p, hsa-miR-5682, hsa-miR-6758-3p, hsa-miR-593-3p, hsa-miR-4747-3p, hsa-miR-3127-5p, hsa-miR-302d-5p, hsa-miR-641, hsa-miR-3922-5p, hsa-miR-505-3p, hsa-miR-5571-5p, hsa-miR-137-3p, hsa-miR-99b-5p, hsa-let-7e-5p, hsa-miR-513a-5p, hsa-miR-214-3p, hsa-miR-375-3p, hsa-miR-5588-3p, hsa-miR-25-3p, hsa-miR-1305, hsa-miR-18b-5p,
hsa-miR-4796-3p, hsa-miR-30b-5p, hsa-miR-181c-5p, hsa-miR-6771-3p, hsa-miR-6866-3p, hsa-miR-4328, hsa-miR-7703, hsa-miR-1297, hsa-miR-6834-3p, hsa-miR-29c-3p, hsa-miR-506-5p, hsa-miR-4803, hsa-miR-27b-3p, hsa-miR-3611, hsa-miR-302e, hsa-miR-4524b-5p, hsa-miR-637, hsa-miR-365a-5p, hsa-miR-363-5p, hsa-let-7a-5p, hsa-miR-3689b-3p, hsa-miR-107, hsa-miR-6786-5p, hsa-miR-1915-3p, hsa-miR-105-5p,
hsa-miR-1288-5p, hsa-miR-125b-5p, hsa-miR-424-5p, hsa-miR-150-5p, hsa-miR-1914-3p, hsa-miR-658, hsa-miR-122-5p, hsa-miR-3913-3p, hsa-miR-4755-3p, hsa-miR-3977, hsa-miR-873-5p, hsa-miR-127-3p, hsa-miR-548w, hsa-miR-21-5p, hsa-miR-4733-5p, hsa-miR-425-5p, hsa-miR-92a-3p, hsa-miR-548t-5p, hsa-miR-6842-3p, hsa-miR-132-3p, hsa-miR-4436b-3p, hsa-miR-4478, hsa-miR-4715-3p, hsa-miR-27a-5p, hsa-miR-183-3p,
hsa-miR-205-3p, hsa-miR-548n, hsa-miR-3918, hsa-miR-6849-3p, hsa-miR-3141, hsa-miR-129-1-3p, hsa-miR-1-3p, hsa-miR-512-3p, hsa-miR-3178, hsa-miR-548f-5p, hsa-miR-206, hsa-miR-93-3p, hsa-miR-518c-5p, hsa-miR-32-5p, hsa-miR-1270, hsa-miR-548am-3p, hsa-miR-216a-5p, hsa-miR-6841-5p, hsa-miR-576-3p, hsa-miR-3912-5p, hsa-miR-4517, hsa-miR-203a-3p, hsa-miR-361-5p, hsa-miR-4279, hsa-miR-548j-3p,
hsa-miR-4438, hsa-miR-619-5p, hsa-miR-505-5p, hsa-miR-16-5p, hsa-miR-432-5p, hsa-miR-222-3p, hsa-miR-545-5p, hsa-miR-6888-3p, hsa-miR-523-5p, hsa-miR-223-5p, hsa-miR-30c-1-3p, hsa-miR-339-5p, hsa-miR-6727-3p, hsa-miR-552-3p, hsa-miR-373-5p, hsa-miR-4277, hsa-miR-5696, hsa-miR-548t-3p, hsa-miR-4789-5p, hsa-miR-7111-5p, hsa-miR-1228-5p, hsa-miR-5010-3p, hsa-miR-6836-3p, hsa-miR-187-3p, hsa-miR-520g-3p,
hsa-miR-522-3p, hsa-miR-548b-3p, hsa-miR-185-5p, hsa-miR-3135b, hsa-miR-3153, hsa-miR-367-3p, hsa-miR-6785-5p, hsa-miR-6788-5p, hsa-miR-516b-3p, hsa-miR-761, hsa-miR-6855-3p, hsa-miR-548ak, hsa-miR-6805-3p, hsa-miR-4716-3p, hsa-miR-185-3p, hsa-miR-4537, hsa-miR-6871-3p, hsa-miR-4430, hsa-miR-6813-3p, hsa-miR-320a-3p, hsa-miR-4262, hsa-miR-942-5p, hsa-miR-3136-3p, hsa-miR-138-5p, hsa-miR-885-3p,
hsa-miR-4755-5p, hsa-miR-4505, hsa-miR-365b-3p, hsa-miR-2053, hsa-miR-708-5p, hsa-miR-378j, hsa-miR-142-5p, hsa-miR-6086, hsa-miR-378e, hsa-miR-200c-3p, hsa-miR-302c-3p, hsa-miR-15a-5p, hsa-miR-378c, hsa-miR-324-5p, hsa-miR-26a-5p, hsa-miR-365b-5p, hsa-miR-125a-5p, hsa-miR-374b-5p, hsa-miR-342-3p, hsa-miR-29b-3p, hsa-miR-550b-2-5p, hsa-miR-6879-3p
